mTOR signaling pathway
Rattus norvegicus, NCI-Nature Pathway Interaction Database, Enrichment Map gene sets

Note: members projected from human orthologs

Genes (61):
- Poldip3 (DNA polymerase delta interacting protein 3)
- Sfn (stratifin)
- Eef2k (eukaryotic elongation factor-2 kinase)
- Ywhaz (tyrosine 3-monooxygenase/tryptophan 5-monooxygenase activation protein, zeta)
- Ywhag (tyrosine 3-monooxygenase/tryptophan 5-monooxygenase activation protein, gamma)
- Eif4ebp1 (eukaryotic translation initiation factor 4E binding protein 1)
- Rragd (Ras-related GTP binding D)
- Eif4a1 (eukaryotic translation initiation factor 4A1)
- Cdk2 (cyclin dependent kinase 2)
- Cycs (cytochrome c, somatic)
- Rictor (RPTOR independent companion of MTOR, complex 2)
- Rraga (Ras-related GTP binding A)
- Ulk1 (unc-51 like autophagy activating kinase 1)
- Mapkap1 (MAPK associated protein 1)
- Braf (B-Raf proto-oncogene, serine/threonine kinase)
- Nras (NRAS proto-oncogene, GTPase)
- Srebf1 (sterol regulatory element binding transcription factor 1)
- Hras (HRas proto-oncogene, GTPase)
- Prr5 (proline rich 5)
- Mapk3 (mitogen activated protein kinase 3)
- Pdcd4 (programmed cell death 4)
- Map2k1 (mitogen activated protein kinase kinase 1)
- Bnip3 (BCL2 interacting protein 3)
- Pld1 (phospholipase D1)
- Eef2 (eukaryotic translation elongation factor 2)
- Pld2 (phospholipase D2)
- Raf1 (Raf-1 proto-oncogene, serine/threonine kinase)
- Tsc1 (TSC complex subunit 1)
- Ccne1 (cyclin E1)
- Btrc (beta-transducin repeat containing E3 ubiquitin protein ligase)
- Irs1 (insulin receptor substrate 1)
- Rrn3 (RNA polymerase I transcription factor RRN3)
- Yy1 (YY1 transcription factor)
- Rps6ka1 (ribosomal protein S6 kinase A1)
- Ddit4 (DNA-damage-inducible transcript 4)
- Akt1 (AKT serine/threonine kinase 1)
- Ywhae (tyrosine 3-monooxygenase/tryptophan 5-monooxygenase activation protein, epsilon)
- Eif4b (eukaryotic translation initiation factor 4B)
- Mlst8 (MTOR associated protein MLST8)
- Sgk1 (serum/glucocorticoid regulated kinase 1)
- Ywhab (tyrosine 3-monooxygenase/tryptophan 5-monooxygenase activation protein, beta)
- Rragc (Ras-related GTP binding C)
- Ppargc1a (PPARG coactivator 1 alpha)
- Rb1cc1 (RB1-inducible coiled-coil 1)
- Pdpk1 (3-phosphoinositide dependent protein kinase-1)
- Ywhah (tyrosine 3-monooxygenase/tryptophan 5-monooxygenase activation protein, eta)
- Map2k2 (mitogen activated protein kinase kinase 2)
- Rragb (Ras-related GTP binding B)
- Ikbkb (inhibitor of nuclear factor kappa B kinase subunit beta)
- Ulk2 (unc-51 like autophagy activating kinase 2)
- Kras (KRAS proto-oncogene, GTPase)
- Mapk1 (mitogen activated protein kinase 1)
- Eif4e (eukaryotic translation initiation factor 4E)
- Prkca (protein kinase C, alpha)
- Akt1s1 (AKT1 substrate 1)
- Rptor (regulatory associated protein of MTOR, complex 1)
- Mtor (mechanistic target of rapamycin kinase)
- Pml (PML nuclear body scaffold)
- Tsc2 (TSC complex subunit 2)
- Fbxw11 (F-box and WD repeat domain containing 11)
- Atg13 (autophagy related 13)
